microRNA set: GO0005021 vascular endothelial growth factor activated receptor activity
Species: Mus musculus
Database: miEAA, miRWalk GO mature

microRNAs (13):
mmu-let-7b-5p mmu-miR-149-5p mmu-miR-181a-5p mmu-miR-200a-3p mmu-miR-200b-3p mmu-miR-200c-3p mmu-miR-206-3p mmu-miR-219a-5p mmu-miR-223-3p mmu-miR-340-5p mmu-miR-362-5p mmu-miR-429-3p mmu-miR-9-5p
